Organism: Homo sapiens
Source: DSigDB
Evidence: approved drug, PubChem bioassay activity

Targets (15):
- TUBA3E (tubulin alpha 3e)
- TUBA4A (tubulin alpha 4a)
- TUBB6 (tubulin beta 6 class V)
- TUBA3C (tubulin alpha 3c)
- TUBA1A (tubulin alpha 1a)
- TUBA1B (tubulin alpha 1b)
- TUBA1C (tubulin alpha 1c)
- TUBB2B (tubulin beta 2B class IIb)
- TUBB1 (tubulin beta 1 class VI)
- TUBB (tubulin beta class I)
- TUBB4A (tubulin beta 4A class IVa)
- TUBB8 (tubulin beta 8 class VIII)
- TUBB2A (tubulin beta 2A class IIa)
- TUBB3 (tubulin beta 3 class III)
- TUBB4B (tubulin beta 4B class IVb)

Compound: Eribulin mesylate
